BRD-K30748066
Homo sapiens, Probes & Drugs

Targets (6):
- CCNT1 (cyclin T1): cellular pActivity 9.4
- CDK1 (cyclin dependent kinase 1): biochemical pActivity 6.35
- CDK2 (cyclin dependent kinase 2): biochemical pActivity 6.83
- CDK4 (cyclin dependent kinase 4): biochemical pActivity 7.17
- CDK7 (cyclin dependent kinase 7): biochemical pActivity 8.64
- CDK9 (cyclin dependent kinase 9): biochemical pActivity 9.42
